Organism: Homo sapiens
Source: Enrichr library CellMarker Augmented 2021
Set type: marker genes of a cell type
Resource: http://biocc.hrbmu.edu.cn/CellMarker/

Genes (100):
ADGRA1, AKAP6, AMER2, ANK2, APLP1, ASTN1, ATP2B3, BDNF, BEND6, C11orf87, CACNG3, CACNG7, CAMK2A, CELF4, CELF5, CLVS2, CNTN2, DCLK1, DGKI, DYNC1I1, EFR3B, ELAVL3, EPHA5, FAM171B, FGF1,
FGF14, FMN2, FRMPD4, GABBR2, GABRA1, GABRB1, GABRG1, GABRG2, GAD2, GAP43, GFAP, GRIA1, GRIA2, GRIA3, GRIA4, GRIK2, GRIN2A, GRIN2B, GRM1, GRM3, GRM5, HECW1, HPCA, HTR5A, IL1RAPL1,
KCNA4, KCNC2, KCNJ9, KCTD16, KIAA1549L, LRRTM3, MAGI2, MAP1B, MMD2, NALCN, NAV3, NCAN, NDRG4, NEUROD6, NTM, NTRK3, OPALIN, OPCML, PCDHGC5, PDE1C, PEX5L, PHYHIP, PNMA2, PSD2, PTPN5,
RBFOX1, SCHIP1, SCN2A, SCN2B, SCN3B, SCRT1, SHC3, SLC17A7, SLC6A17, SLITRK1, SNAP25, SNAP91, SPHKAP, SRRM4, STMN4, STXBP1, SYNPR, SYT1, SYT16, TBR1, TCEAL6, TMEM130, TMEM132B, TMEM151B, TTLL7

Set: Glutamatergic neuron:Dorsolateral Prefrontal Cortex
